Organism: Drosophila melanogaster
Source: FlyEnrichr library GO Biological Process GeneRIF
Set type: genes linked to the term through PubMed papers that mention both

Genes (15):
- fra (frazzled)
- Gfrl (Glial cell line-derived neurotrophic family receptor-like)
- kug (kugelei)
- mav (maverick)
- Nlg3 (Neuroligin 3)
- PGRP-LB (Peptidoglycan recognition protein LB)
- Ret (Ret oncogene)
- rst (roughest)
- Sac1 (Sac1 phosphatase)
- sdk (sidekick)
- shg (shotgun)
- spen (split ends)
- Tace (tace)
- Wnt6 (Wnt oncogene analog 6)
- Yif1 (Yip1-interacting factor 1)

Gene list: glycoprotein biosynthetic process (GO:0009101)
